Organism: Rattus norvegicus
Source: Gene Ontology annotations
Aspect: biological process
Evidence codes: ISO sequence orthology

Genes annotated directly (1):
- Alkbh4 (alkB homolog 4, lysine demethylase): involved in, ISO

Further genes annotated to more specific terms (1):
- Arf1 (ARF GTPase 1)

GO term: cleavage furrow ingression
Advancement of the cleavage furrow from the outside of the cell inward towards the center of the cell. The cleavage furrow acts as a 'purse string' which draws tight to separate daughter cells during cytokinesis and partition the cytoplasm between the two daughter cells. The furrow ingresses until a cytoplasmic bridge is formed.
Identifier: GO:0036090
Synonyms: cleavage furrow contraction
Parent terms: is a cytokinetic process; is a plasma membrane invagination; part of cytoskeleton-dependent cytokinesis
Child terms with annotated genes: mitotic cleavage furrow ingression (1)
